Organism: Caenorhabditis elegans
Source: WormEnrichr library GO Molecular Function AutoRIF
Set type: genes linked to the term through PubMed papers that mention both

Genes (47):
- aak-2 (5'-AMP-activated protein kinase catalytic subunit alpha-2)
- acdh-1 (Short/branched chain specific acyl-CoA dehydrogenase, mitochondrial)
- acs-2 (Medium-chain acyl-CoA ligase ACSF2, mitochondrial)
- add-1 (Adducin-related protein 1;Class II aldolase/adducin N-terminal domain-containing protein)
- adk-1 (Adenosine kinase)
- arf-1 (ADP-ribosylation factor 1-like 2)
- chup-1 (Cholesterol uptake protein 1)
- daf-12 (Nuclear hormone receptor HR3;Nuclear hormone receptor family member daf-12)
- daf-16 (Forkhead box protein O)
- daf-2 (Insulin-like receptor subunit beta;Protein kinase domain-containing protein;receptor protein-tyrosine kinase)
- daf-7 (Dauer larva development regulatory growth factor daf-7)
- eef-1A.2 (Elongation factor 1-alpha)
- fasn-1 (Fatty acid synthase)
- fat-6 (Delta(9)-fatty-acid desaturase fat-6)
- fat-7 (Delta(9)-fatty-acid desaturase fat-7)
- glr-1 (Glutamate receptor 1)
- hmgs-1 (Hydroxymethylglutaryl-CoA synthase)
- hosl-1 (Hormone-sensitive lipase)
- hsp-70 (Heat shock protein 70)
- lec-1 (32 kDa beta-galactoside-binding lectin;Galectin)
- lec-5 (Galectin)
- mdt-15 (Mediator of RNA polymerase II transcription subunit 15)
- mec-2 (Band 7 domain-containing protein;Mechanosensory protein 2)
- mrpl-36 (Ribosomal protein)
- mxl-3 (Protein mxl-3)
- nap-1 (Nucleosome assembly protein 1-like 1)
- nck-1 (NCK (Non-Catalytic region of tyrosine Kinase) adaptor protein family)
- nex-1 (Annexin)
- nhr-49 (NR LBD domain-containing protein;Nuclear hormone receptor family member nhr-49)
- nhr-64 (Nuclear hormone receptor family member nhr-64)
- obr-1 (Oxysterol-binding protein)
- pmt-2 (Phosphoethanolamine N-methyltransferase 2)
- rab-5 (small monomeric GTPase)
- rab-7 (Ras-related protein Rab-7a)
- rme-1 (Dynamin-type G domain-containing protein)
- rme-6 (Receptor-mediated endocytosis protein 6)
- rplp-0 (Large ribosomal subunit protein uL10)
- sams-1 (putative S-adenosylmethionine synthase 1)
- sbp-1 (Processed sterol regulatory element binding protein sbp-1)
- skn-1 (BZIP domain-containing protein;Protein skinhead-1)
- slcr-46.3 (Proton-coupled folate transporter)
- stl-1 (Stomatin-like protein stl-1)
- strm-1 (Sterol 4-C-methyltransferase strm-1)
- tbc-2 (PH domain-containing protein)
- tub-1 (Tubby protein homolog 1)
- ulp-4 (Ubiquitin-like protease 4)
- xbp-1 (X-box-binding protein 1)

Gene list: sterol binding (GO:0032934)
